Organism: Homo sapiens
Source: Enrichr library CCLE Proteomics 2020
Set type: proteins with high abundance in a cell line or tissue by mass spectrometry
Resource: https://portals.broadinstitute.org/ccle

Genes (199):
AKR1B15 UBE3D NADK2 LGALS4 DNAJC6 GC MRPL11 SERPINA1 ORC2 POR DMD TMEM164 ANKRD49 RAB28 DEPDC1 AHSG ALDOB VSIG1 OTC UGT2B17 IREB2 AUH PHYHIPL DAPL1 EPHA10
MTMR10 PTGR1 AGT RBMY1B MID1IP1 NSMAF ZSWIM3 FABP1 AKR1B10 FBXO10 ALDH3A2 AK4 SLC29A3 ORM1 SSX2 ALDH3A1 HAAO COL25A1 ME1 AKR1C1 NLN CLRN3 RGN GLUD1 GDE1
MGMT CUBN FECH TOMM6 UGT2B11 AIFM1 HNF4A NME6 ADH6 VSIG10L IMPA2 DDC ANG SFXN5 GATM UGT2B7 MED19 RTN4IP1 TRIM13 FGL1 CPM ANXA13 DHRS13 MTO1 CCDC97
ANK1 SP2 FGG GSTA5 GCLM FLAD1 CES2 SFRP4 DNAJB4 GSTA2 TF AKR1C2 GPC3 MAT1A MTTP KLHL21 SLC2A2 LYPD6B UGT1A1 ECHS1 ZCCHC7 DUSP9 ENTPD5 UGT2A3 RP2
UGT2B4 NOS1 CEBPA PDGFRA FRRS1 HTATIP2 ABHD4 APOA2 FGFR3 ALDH1A1 SPHK2 KEAP1 CD36 CNIH1 PECR AKR1C4 SERPINA2 GAS2 GFM2 APOH WASH6P ASGR1 ODC1 CLPX HNF1A
COA3 BBOX1 EPHX1 CP ASF1A ITIH2 CPS1 KIF21A PTGES2 ASGR2 HGD PDILT UGT1A3 HPD AGTRAP FGB IDH1 SIX4 SELP SULT1B1 PEX2 UGDH MRPL44 HSPD1 SEMA6D
CES1 AKR1C3 RNF43 UGT1A6 SHTN1 PDZK1 GCH1 A1CF RAPGEF2 ZMYM6 AGMAT TALDO1 PNMA5 PAH KITLG DNAH11 HHEX ALDH1A2 FAAP24 ZNF324 MAP2 CREG1 SPRYD4 SPP1 MAOB
ESCO2 PEX7 ALDH8A1 PROX1 AKR1D1 GCLC ISCA1 CRYZ CPLX2 CTDP1 DMAC2L PRDM10 MPC2 VNN1 BHMT2 RAB5IF MAIP1 PRODH2 ADH1C NDUFB1 ACSL4 RBP4 ALDH1L1 TRIM67

Gene set: HUH1 LIVER TenPx03
